Organism: Homo sapiens
Source: Harmonizome dataset GO Biological Process Annotations 2015 (part 3 of 3)
Set type: biological process

Genes, continued:
RBP2, RBP3, RBP4, RBPJ, RBPJL, RBPMS, RBX1, RC3H1, RC3H2, RCBTB1, RCE1, RCHY1, RCL1, RCOR1, RCOR2, RCOR3, RDH10, RDH11, RDH12, RDH16, RDH5, RDH8, RDM1, REC114, REC8,
RECQL, RECQL4, RECQL5, REL, RELA, RELB, RELN, REN, REPIN1, RERE, REST, RET, RETSAT, REV1, REV3L, REXO1, REXO2, REXO4, RFC1, RFC2, RFC3, RFC4, RFC5, RFFL, RFK,
RFT1, RFWD3, RFX1, RFX2, RFX3, RFX4, RFX5, RFX6, RFX8, RFXANK, RGCC, RGL1, RGN, RGR, RGS12, RHBDD1, RHBDD2, RHBDD3, RHBDF1, RHBDF2, RHBDL1, RHBDL2, RHBDL3, RHNO1, RHO,
RHOXF1, RIC3, RICTOR, RIDA, RIMKLA, RIMKLB, RING1, RIOK1, RIOK2, RIOK3, RIOX1, RIOX2, RIPK1, RIPK2, RIPK3, RIPPLY1, RIPPLY3, RLBP1, RLF, RLIM, RMI1, RMI2, RMND1, RNASE1, RNASE11,
RNASE2, RNASE3, RNASE4, RNASE6, RNASE7, RNASE8, RNASEH1, RNASEH2A, RNASEH2B, RNASEH2C, RNASEK, RNASEL, RNASET2, RNF10, RNF103, RNF11, RNF111, RNF114, RNF115, RNF121, RNF123, RNF125, RNF126, RNF128, RNF13,
RNF130, RNF133, RNF135, RNF138, RNF139, RNF14, RNF141, RNF144A, RNF144B, RNF146, RNF149, RNF151, RNF152, RNF167, RNF168, RNF169, RNF170, RNF175, RNF180, RNF181, RNF182, RNF185, RNF187, RNF19A, RNF19B,
RNF2, RNF20, RNF208, RNF212, RNF213, RNF216, RNF217, RNF220, RNF25, RNF31, RNF34, RNF38, RNF4, RNF40, RNF41, RNF43, RNF5, RNF6, RNF7, RNF8, RNGTT, RNH1, RNMT, RNPC3, RNPEP,
RNPEPL1, RNPS1, RO60, ROBO1, ROCK1, ROCK2, ROR1, ROR2, RORA, RORC, ROS1, RP2, RP9, RPA1, RPA2, RPA3, RPA4, RPAIN, RPAP1, RPAP2, RPE, RPE65, RPEL1, RPF1, RPF2,
RPIA, RPL10, RPL10A, RPL10L, RPL11, RPL12, RPL13, RPL13A, RPL14, RPL15, RPL18, RPL18A, RPL19, RPL21, RPL22, RPL22L1, RPL23, RPL23A, RPL24, RPL26, RPL26L1, RPL27, RPL27A, RPL28, RPL29,
RPL3, RPL30, RPL31, RPL32, RPL34, RPL35, RPL35A, RPL36, RPL36A, RPL36AL, RPL37, RPL37A, RPL38, RPL39, RPL39L, RPL3L, RPL4, RPL41, RPL5, RPL6, RPL7, RPL7A, RPL8, RPL9, RPLP0,
RPLP1, RPLP2, RPN1, RPN2, RPP21, RPP25, RPP30, RPP38, RPP40, RPRD1A, RPRD1B, RPS10, RPS11, RPS12, RPS13, RPS14, RPS15, RPS15A, RPS16, RPS17, RPS18, RPS19, RPS2, RPS20, RPS21,
RPS23, RPS24, RPS25, RPS27, RPS27A, RPS27L, RPS28, RPS29, RPS3, RPS3A, RPS4X, RPS4Y1, RPS4Y2, RPS5, RPS6, RPS6KA1, RPS6KA2, RPS6KA3, RPS6KA4, RPS6KA5, RPS6KA6, RPS6KB1, RPS6KB2, RPS6KC1, RPS6KL1,
RPS7, RPS8, RPS9, RPSA, RPUSD1, RPUSD2, RPUSD3, RPUSD4, RRAGC, RRBP1, RREB1, RRH, RRM1, RRM2, RRM2B, RRN3, RRP1, RRP1B, RRP36, RRP7A, RRP8, RRP9, RSF1, RSRC1, RTCA,
RTCB, RTEL1, RTF1, RTRAF, RUNX1, RUNX1T1, RUNX2, RUNX3, RUSC1, RUVBL1, RUVBL2, RXRA, RXRB, RXRG, RXYLT1, RYBP, RYK, S100A8, S100A9, SACM1L, SACS, SAE1, SAFB, SAFB2, SALL1,
SALL2, SALL3, SALL4, SAMD4B, SAMD8, SAMHD1, SAMM50, SAMTOR, SAP130, SAP18, SAP25, SAP30, SAP30BP, SAP30L, SAR1B, SARNP, SARS1, SARS2, SART1, SART3, SASH1, SATB1, SATB2, SBDS, SBF1,
SBK1, SBK2, SBK3, SBNO2, SC5D, SCAF1, SCAF11, SCAF8, SCAI, SCAND1, SCAND3, SCAP, SCARB1, SCARF1, SCD, SCD5, SCG5, SCLY, SCMH1, SCML1, SCML2, SCML4, SCP2, SCPEP1, SCRN1,
SCRN2, SCRN3, SCRT1, SCRT2, SCX, SCYL1, SCYL2, SCYL3, SDC1, SDC2, SDC3, SDC4, SDF2, SDF2L1, SDHA, SDHAF2, SDHB, SDHC, SDHD, SDR16C5, SDR42E1, SDS, SDSL, SEC11A, SEC11C,
SEC13, SEC14L2, SEC23A, SEC24A, SEC24B, SEC24C, SEC24D, SEC31A, SEC61B, SEC61G, SEH1L, SEL1L, SELENOF, SELENOI, SELENOS, SEM1, SENP1, SENP2, SENP3, SENP5, SENP6, SENP7, SENP8, SEPHS1, SEPHS2,
SEPSECS, SERAC1, SERINC1, SERINC2, SERINC3, SERINC4, SERINC5, SERP1, SERPINA6, SERPINE1, SERPING1, SERPINH1, SERTAD1, SERTAD2, SERTAD3, SESN2, SET, SETD1A, SETD1B, SETD2, SETD3, SETD6, SETD7, SETDB1, SETDB2,
SETMAR, SETSIP, SETX, SF1, SF3A1, SF3A2, SF3A3, SF3B1, SF3B2, SF3B3, SF3B4, SF3B5, SF3B6, SFMBT1, SFPQ, SFR1, SFRP1, SFSWAP, SFTPB, SGF29, SGK1, SGK2, SGMS1, SGMS2, SGPL1,
SGPP1, SGPP2, SGSH, SH3RF1, SH3RF2, SH3YL1, SHARPIN, SHC1, SHH, SHMT1, SHMT2, SHOX, SHPK, SHPRH, SI, SIAE, SIAH1, SIAH2, SIAH3, SIK2, SIK3, SIL1, SIM1, SIM2, SIN3A,
SIN3B, SIRT1, SIRT2, SIRT3, SIRT4, SIRT5, SIRT6, SIRT7, SIX1, SIX3, SIX4, SIX5, SKI, SKIC8, SKIL, SKOR1, SKOR2, SKP1, SKP2, SLBP, SLC10A1, SLC10A2, SLC16A1, SLC16A11, SLC17A5,
SLC19A1, SLC1A3, SLC22A4, SLC23A1, SLC23A2, SLC25A1, SLC25A10, SLC25A11, SLC25A12, SLC25A13, SLC25A15, SLC25A17, SLC25A20, SLC25A21, SLC25A25, SLC25A32, SLC25A33, SLC25A6, SLC26A1, SLC26A2, SLC27A1, SLC27A2, SLC27A3, SLC27A4, SLC27A5,
SLC27A6, SLC28A1, SLC28A2, SLC29A1, SLC29A2, SLC2A1, SLC2A2, SLC2A3, SLC2A4, SLC2A4RG, SLC2A5, SLC2A8, SLC30A5, SLC30A6, SLC30A7, SLC30A8, SLC30A9, SLC34A1, SLC35A1, SLC35A2, SLC35A3, SLC35B2, SLC35B3, SLC35C1, SLC35D1,
SLC35D2, SLC35H1, SLC37A4, SLC3A1, SLC3A2, SLC44A1, SLC44A2, SLC44A3, SLC44A4, SLC44A5, SLC46A1, SLC50A1, SLC5A1, SLC5A2, SLC6A14, SLC6A6, SLC6A8, SLC7A2, SLC7A4, SLC7A5, SLC7A6, SLC7A7, SLC7A8, SLC9A1, SLCO1A2,
SLCO1B1, SLCO1B3, SLIRP, SLK, SLTM, SLU7, SLX4, SMAD1, SMAD2, SMAD3, SMAD4, SMAD5, SMAD6, SMAD7, SMAD9, SMARCA1, SMARCA2, SMARCA4, SMARCA5, SMARCAD1, SMARCAL1, SMARCB1, SMARCC1, SMARCC2, SMARCD2,
SMARCD3, SMC1A, SMC2, SMC3, SMC4, SMC5, SMC6, SMG1, SMG5, SMG6, SMG7, SMG8, SMG9, SMNDC1, SMPD1, SMPD2, SMPD3, SMPD4, SMPDL3A, SMPDL3B, SMS, SMUG1, SMURF1, SMURF2, SMYD1,
SMYD2, SMYD3, SNAI2, SNAI3, SNAPC1, SNAPC2, SNAPC3, SNAPC4, SNAPC5, SNCA, SND1, SNF8, SNIP1, SNRK, SNRNP200, SNRNP25, SNRNP27, SNRNP35, SNRNP40, SNRNP48, SNRNP70, SNRPA, SNRPA1, SNRPB, SNRPB2,
SNRPC, SNRPD1, SNRPD2, SNRPD3, SNRPE, SNRPF, SNRPG, SNRPN, SNU13, SNUPN, SNW1, SNX17, SNX3, SOAT1, SOAT2, SOCS1, SOCS2, SOCS3, SOCS4, SOCS5, SOCS6, SOCS7, SOHLH1, SON, SORD,
SORL1, SOX1, SOX10, SOX11, SOX12, SOX13, SOX14, SOX15, SOX17, SOX18, SOX2, SOX21, SOX3, SOX30, SOX4, SOX5, SOX6, SOX7, SOX8, SOX9, SP1, SP100, SP110, SP2, SP3,
SP4, SP5, SP6, SP7, SP8, SP9, SPAM1, SPATA18, SPATA22, SPATA24, SPCS1, SPCS2, SPCS3, SPDEF, SPEG, SPEN, SPG7, SPHAR, SPHK1, SPHK2, SPI1, SPIB, SPIC, SPIDR, SPIN1,
SPNS2, SPO11, SPOCD1, SPOCK2, SPOCK3, SPON1, SPOP, SPOPL, SPPL2A, SPPL2B, SPPL2C, SPPL3, SPR, SPRR1A, SPRR1B, SPRR3, SPRR4, SPRTN, SPSB1, SPSB2, SPSB3, SPSB4, SPTBN1, SPTLC1, SPTLC2,
SPTLC3, SPTSSA, SPTSSB, SPZ1, SQLE, SQOR, SQSTM1, SRA1, SRBD1, SRC, SRCAP, SRD5A1, SRD5A2, SRD5A3, SREBF1, SREBF2, SREK1, SREK1IP1, SRF, SRFBP1, SRGN, SRI, SRMS, SRP14, SRP19,
SRP54, SRP68, SRP72, SRP9, SRPK1, SRPK2, SRPK3, SRPRA, SRPRB, SRR, SRRM1, SRRM2, SRRM4, SRRT, SRSF1, SRSF10, SRSF11, SRSF2, SRSF3, SRSF4, SRSF5, SRSF6, SRSF7, SRSF8, SRSF9,
SRY, SS18, SS18L1, SSB, SSBP1, SSBP3, SSH1, SSH2, SSH3, SSR1, SSR2, SSR3, SSR4, SSRP1, SSTR4, SSU72, SSX1, SSX3, SSX5, SSX7, ST13, ST14, ST18, ST3GAL1, ST3GAL2,
ST3GAL3, ST3GAL4, ST3GAL5, ST3GAL6, ST6GAL1, ST6GAL2, ST6GALNAC1, ST6GALNAC2, ST6GALNAC3, ST6GALNAC4, ST6GALNAC5, ST6GALNAC6, ST8SIA1, ST8SIA2, ST8SIA3, ST8SIA4, ST8SIA5, ST8SIA6, STAB2, STAMBP, STAMBPL1, STAR, STARD3, STARD5, STAT1,
STAT2, STAT3, STAT4, STAT5A, STAT5B, STAT6, STK10, STK11, STK16, STK17A, STK17B, STK24, STK25, STK26, STK3, STK31, STK32A, STK32B, STK32C, STK33, STK35, STK36, STK38, STK38L, STK39,
STK4, STK40, STKLD1, STN1, STOML2, STRA13, STRA6, STRA8, STRADA, STRADB, STS, STT3A, STT3B, STUB1, STX1A, STYK1, STYX, STYXL1, STYXL2, SUB1, SUCLA2, SUCLG1, SUCLG2, SUDS3, SUFU,
SUGP1, SUGP2, SULF1, SULF2, SULT1A1, SULT1A2, SULT1B1, SULT1C2, SULT1C4, SULT1E1, SULT2A1, SULT2B1, SULT4A1, SUMF1, SUMF2, SUMO1, SUMO2, SUMO3, SUMO4, SUOX, SUPT16H, SUPT3H, SUPT4H1, SUPT5H, SUPT6H,
SUPT7L, SUPV3L1, SURF1, SUSD4, SUV39H1, SUV39H2, SUZ12, SWAP70, SWI5, SWSAP1, SYCE3, SYCP1, SYF2, SYK, SYMPK, SYNCRIP, SYNJ1, SYNJ2, SYVN1, TAAR1, TADA1, TADA2A, TADA2B, TADA3, TAF1,
TAF10, TAF11, TAF12, TAF13, TAF1A, TAF1B, TAF1C, TAF1D, TAF1L, TAF2, TAF3, TAF4, TAF4B, TAF5, TAF5L, TAF6, TAF6L, TAF7, TAF8, TAF9, TAF9B, TAFAZZIN, TAL1, TAL2, TALDO1,
TAMM41, TAOK1, TAOK2, TAOK3, TARBP1, TARBP2, TARDBP, TARS1, TARS2, TARS3, TASP1, TAT, TATDN1, TATDN2, TATDN3, TBC1D10A, TBCA, TBCB, TBCC, TBCD, TBCE, TBCK, TBK1, TBL1X, TBL1XR1,
TBL1Y, TBL3, TBP, TBPL1, TBPL2, TBR1, TBX1, TBX10, TBX15, TBX18, TBX19, TBX2, TBX20, TBX21, TBX22, TBX3, TBX4, TBX5, TBX6, TBXAS1, TBXT, TCEA1, TCEA2, TCEA3, TCEAL1,
TCEAL2, TCEAL3, TCEAL4, TCEAL5, TCEAL7, TCEAL8, TCEANC, TCEANC2, TCERG1, TCF12, TCF15, TCF19, TCF20, TCF21, TCF24, TCF25, TCF3, TCF4, TCF7, TCF7L1, TCF7L2, TCFL5, TCIRG1, TCOF1, TCP1,
TCP10L, TDG, TDO2, TDP1, TDP2, TDRD1, TDRD12, TDRD5, TDRD6, TDRD9, TDRKH, TEAD1, TEAD2, TEAD3, TEAD4, TEC, TECR, TECRL, TEF, TEFM, TEK, TENM1, TENM3, TENM4, TENT2,
TENT4A, TENT4B, TEP1, TERF1, TERF2, TERF2IP, TERT, TESC, TESK1, TESK2, TET1, TET2, TET3, TEX11, TEX12, TEX14, TEX2, TFAM, TFAP2A, TFAP2B, TFAP2C, TFAP2D, TFAP2E, TFAP4, TFB1M,
TFB2M, TFCP2, TFCP2L1, TFDP1, TFDP2, TFDP3, TFE3, TFEB, TFEC, TFF1, TFIP11, TFPI, TFPT, TGDS, TGFB1, TGFB1I1, TGFB2, TGFBR1, TGFBR2, TGFBR3, TGIF1, TGIF2LX, TGIF2LY, TGM1, TGM2,
TGM3, TGM4, TGM5, TGM6, TGM7, TGS1, TH, THAP1, THAP11, THAP7, THAP9, THBS1, THEM4, THEM5, THG1L, THNSL1, THNSL2, THOC1, THOC2, THOC3, THOC5, THOC6, THOC7, THOP1, THRA,
THRAP3, THRB, THRSP, THSD4, TIAM2, TICRR, TIE1, TIMELESS, TIMM10, TIMM10B, TIMM13, TIMM17A, TIMM17B, TIMM21, TIMM22, TIMM23, TIMM44, TIMM50, TIMM8A, TIMM8B, TIMM9, TINAG, TINAGL1, TINF2, TIPARP,
TIPIN, TJP2, TK1, TK2, TKFC, TKT, TKTL1, TLCD3B, TLE1, TLE2, TLE3, TLE4, TLE5, TLK1, TLK2, TLL1, TLL2, TLN1, TLR2, TLR3, TLR4, TLR7, TLR9, TLX2, TM7SF2,
TMEM115, TMEM129, TMEM165, TMEM18, TMEM59, TMEM67, TMEM86B, TMF1, TMPRSS11A, TMPRSS11B, TMPRSS11D, TMPRSS11E, TMPRSS11F, TMPRSS12, TMPRSS13, TMPRSS15, TMPRSS2, TMPRSS3, TMPRSS4, TMPRSS5, TMPRSS6, TMPRSS7, TMPRSS9, TMX1, TMX3,
TMX4, TNF, TNFAIP1, TNFAIP3, TNFRSF10A, TNFRSF10B, TNFRSF1A, TNFRSF21, TNFSF10, TNFSF15, TNFSF4, TNIK, TNIP1, TNIP2, TNK1, TNK2, TNKS, TNKS2, TNP1, TNXB, TOM1L1, TOMM20, TOMM22, TOMM40, TOMM5,
TOMM6, TOMM7, TOMM70, TONSL, TOP1, TOP1MT, TOP2A, TOP2B, TOP3A, TOP3B, TOPBP1, TOPORS, TOR1A, TOR1B, TOR2A, TOR3A, TOR4A, TOX2, TOX3, TP53, TP53BP1, TP53I3, TP53INP1, TP53INP2, TP53RK,
TP63, TP73, TPGS1, TPH1, TPH2, TPI1, TPMT, TPP1, TPP2, TPR, TPRA1, TPRKB, TPSAB1, TPSD1, TPSG1, TPST1, TPST2, TPTE, TPTE2, TRA2A, TRA2B, TRABD2A, TRABD2B, TRADD, TRAF2,
TRAF3, TRAF4, TRAF5, TRAF6, TRAF7, TRAIP, TRAK1, TRAK2, TRAM1, TRAP1, TRAPPC12, TRAPPC2, TRDMT1, TREH, TREM1, TRERF1, TREX1, TREX2, TRHDE, TRIB1, TRIB2, TRIB3, TRIM11, TRIM13, TRIM16,
TRIM17, TRIM2, TRIM21, TRIM22, TRIM23, TRIM24, TRIM25, TRIM27, TRIM28, TRIM29, TRIM3, TRIM31, TRIM32, TRIM33, TRIM36, TRIM37, TRIM38, TRIM39, TRIM4, TRIM40, TRIM41, TRIM5, TRIM56, TRIM58, TRIM62,
TRIM63, TRIM68, TRIM69, TRIM71, TRIM8, TRIM9, TRIML1, TRIML2, TRIO, TRIOBP, TRIP11, TRIP12, TRIP13, TRIP4, TRIP6, TRIT1, TRMT1, TRMT10A, TRMT10C, TRMT11, TRMT112, TRMT13, TRMT1L, TRMT2A, TRMT2B,
TRMT44, TRMT5, TRMT6, TRMT61A, TRMT61B, TRMT9B, TRMU, TRNP1, TRNT1, TRPC4AP, TRPM4, TRPM6, TRPM7, TRPS1, TRPT1, TRRAP, TRUB1, TRUB2, TSC22D1, TSC22D4, TSEN15, TSEN2, TSEN34, TSEN54, TSFM,
TSG101, TSHB, TSHZ1, TSHZ2, TSHZ3, TSLIG1, TSN, TSNAX, TSPAN14, TSPAN15, TSPAN17, TSPAN33, TSPAN5, TSPO, TSPYL2, TSR2, TSR3, TSSK1B, TSSK2, TSSK3, TSSK4, TSSK6, TST, TTBK1, TTBK2,
TTC1, TTC3, TTC5, TTC9B, TTF1, TTF2, TTK, TTL, TTLL1, TTLL10, TTLL11, TTLL12, TTLL2, TTLL3, TTLL4, TTLL5, TTLL6, TTLL7, TTLL9, TTN, TTPA, TTR, TUBA1A, TUBA1B, TUBA1C,
TUBA4A, TUBB1, TUBB2A, TUBB2B, TUBB3, TUBB4A, TUBB4B, TUBB6, TUFM, TULP4, TUSC3, TUT1, TUT4, TUT7, TWIST1, TWIST2, TWNK, TXK, TXLNG, TXN, TXN2, TXNDC11, TXNDC2, TXNDC5, TXNDC8,
TXNIP, TXNL1, TXNL4A, TXNRD1, TYK2, TYMP, TYMS, TYR, TYRO3, TYRP1, TYSND1, TYW1, TYW1B, TYW2, TYW3, TYW5, U2AF1L4, U2AF2, U2SURP, UAP1, UBA1, UBA2, UBA3, UBA5, UBA52,
UBA6, UBA7, UBAC1, UBAP1, UBASH3B, UBB, UBC, UBD, UBE2A, UBE2B, UBE2C, UBE2D1, UBE2D2, UBE2D3, UBE2D4, UBE2E1, UBE2E2, UBE2E3, UBE2F, UBE2G1, UBE2G2, UBE2H, UBE2I, UBE2J1, UBE2J2,
UBE2K, UBE2L3, UBE2L6, UBE2M, UBE2N, UBE2NL, UBE2O, UBE2Q1, UBE2Q2, UBE2QL1, UBE2R2, UBE2S, UBE2T, UBE2U, UBE2V2, UBE2W, UBE2Z, UBE3A, UBE3B, UBE3C, UBE3D, UBE4A, UBE4B, UBL4A, UBL5,
UBOX5, UBP1, UBR1, UBR2, UBR3, UBR4, UBR5, UBR7, UBTF, UBXN1, UBXN11, UBXN2A, UBXN2B, UBXN8, UCHL1, UCHL3, UCHL5, UCK1, UCK2, UCKL1, UCN2, UCP3, UEVLD, UFC1, UFD1,
UFL1, UFM1, UFSP1, UFSP2, UGCG, UGDH, UGGT1, UGGT2, UGP2, UGT1A1, UGT1A10, UGT1A3, UGT1A4, UGT1A5, UGT1A6, UGT1A7, UGT1A8, UGT1A9, UGT2A3, UGT2B10, UGT2B11, UGT2B15, UGT2B17, UGT2B28, UGT2B4,
UGT2B7, UGT3A1, UGT3A2, UGT8, UHMK1, UHRF1, UHRF2, UIMC1, ULK1, ULK2, ULK3, ULK4, UMPS, UNC45A, UNC45B, UNC5CL, UNCX, UNG, UNKL, UPB1, UPF1, UPF2, UPF3A, UPF3B, UPP1,
UPP2, UPRT, UQCRB, UQCRC1, UQCRC2, UQCRH, URAD, URI1, URM1, UROC1, USB1, USE1, USF1, USF2, USP1, USP10, USP11, USP12, USP13, USP14, USP15, USP16, USP17L1, USP17L10, USP17L11,
USP17L12, USP17L13, USP17L17, USP17L18, USP17L19, USP17L2, USP17L20, USP17L21, USP17L22, USP17L3, USP17L4, USP17L5, USP17L7, USP17L8, USP18, USP19, USP2, USP20, USP21, USP22, USP24, USP25, USP26, USP27X, USP28,
USP29, USP3, USP30, USP31, USP32, USP33, USP34, USP35, USP36, USP37, USP38, USP39, USP4, USP40, USP42, USP43, USP44, USP45, USP46, USP47, USP48, USP49, USP5, USP50, USP51,
USP53, USP54, USP6, USP7, USP8, USP9X, USP9Y, USPL1, UST, UTF1, UTP11, UTP14A, UTP14C, UTP15, UTP18, UTP20, UTP23, UTP25, UTP3, UTP4, UTP6, UTY, UVRAG, UVSSA, UXS1,
UXT, VAC14, VAMP2, VAPA, VAPB, VARS1, VARS2, VAX1, VAX2, VBP1, VCAN, VCP, VCPIP1, VCPKMT, VDR, VEGFB, VEZF1, VGLL1, VGLL2, VGLL3, VGLL4, VHL, VIPAS39, VIRMA, VKORC1,
VKORC1L1, VLDLR, VOPP1, VPS25, VPS28, VPS36, VPS37A, VPS37B, VPS37C, VPS37D, VPS4A, VPS4B, VPS72, VPS9D1, VRK1, VRK2, VRK3, VRTN, VSIG4, VSX1, VSX2, VWF, WAC, WARS1, WARS2,
WASL, WBP11, WBP4, WDHD1, WDR12, WDR3, WDR33, WDR36, WDR4, WDR45, WDR45B, WDR46, WDR48, WDR5, WDR55, WDR74, WDR77, WDR82, WDR83, WDSUB1, WDTC1, WEE1, WEE2, WFDC2, WFS1,
WHR1, WIPI1, WIPI2, WNK1, WNK2, WNK3, WNK4, WNT1, WNT10B, WNT11, WNT4, WNT5A, WRN, WRNIP1, WSB1, WSB2, WT1, WTAP, WTIP, WWC1, WWOX, WWP1, WWP2, WWTR1, XAB2,
XBP1, XDH, XIAP, XPA, XPC, XPNPEP1, XPNPEP2, XPNPEP3, XRCC1, XRCC2, XRCC3, XRCC4, XRCC5, XRCC6, XRN1, XRN2, XYLB, XYLT1, XYLT2, YAF2, YAP1, YARS1, YARS2, YBEY, YBX1,
YBX2, YBX3, YDJC, YEATS2, YEATS4, YES1, YIF1A, YLPM1, YME1L1, YOD1, YTHDC2, YWHAH, YY1, YY1AP1, YY2, ZAP70, ZBED6, ZBTB1, ZBTB10, ZBTB11, ZBTB12, ZBTB14, ZBTB16, ZBTB17, ZBTB18,
ZBTB2, ZBTB20, ZBTB21, ZBTB22, ZBTB24, ZBTB25, ZBTB26, ZBTB3, ZBTB32, ZBTB33, ZBTB34, ZBTB35, ZBTB37, ZBTB38, ZBTB39, ZBTB4, ZBTB40, ZBTB41, ZBTB42, ZBTB43, ZBTB44, ZBTB45, ZBTB46, ZBTB47, ZBTB48,
ZBTB49, ZBTB5, ZBTB6, ZBTB7A, ZBTB7B, ZBTB8A, ZBTB8B, ZBTB9, ZC3H12A, ZC3H12B, ZC3H12C, ZC3H12D, ZC3H3, ZC3H8, ZC3HC1, ZCCHC12, ZCCHC8, ZCRB1, ZDHHC1, ZDHHC12, ZDHHC14, ZDHHC15, ZDHHC16, ZDHHC17, ZDHHC18,
ZDHHC2, ZDHHC20, ZDHHC21, ZDHHC22, ZDHHC23, ZDHHC3, ZDHHC5, ZDHHC6, ZDHHC7, ZDHHC8, ZDHHC9, ZEB1, ZEB2, ZER1, ZFAT, ZFC3H1, ZFHX2, ZFHX3, ZFHX4, ZFP1, ZFP14, ZFP2, ZFP28, ZFP3, ZFP30,
ZFP36, ZFP36L1, ZFP36L2, ZFP37, ZFP41, ZFP42, ZFP57, ZFP62, ZFP64, ZFP69, ZFP69B, ZFP82, ZFP90, ZFP91, ZFP92, ZFPM1, ZFPM2, ZFX, ZFY, ZFYVE26, ZFYVE9, ZGLP1, ZGPAT, ZHX1, ZHX2,
ZHX3, ZIC1, ZIC2, ZIC3, ZIK1, ZIM2, ZIM3, ZKSCAN1, ZKSCAN2, ZKSCAN3, ZKSCAN4, ZKSCAN5, ZKSCAN7, ZKSCAN8, ZMAT5, ZMIZ1, ZMIZ2, ZMPSTE24, ZMYM2, ZMYND11, ZMYND15, ZNF10, ZNF100, ZNF101, ZNF107,
ZNF112, ZNF114, ZNF117, ZNF12, ZNF121, ZNF124, ZNF132, ZNF133, ZNF134, ZNF135, ZNF136, ZNF138, ZNF14, ZNF140, ZNF141, ZNF142, ZNF143, ZNF148, ZNF154, ZNF155, ZNF157, ZNF16, ZNF160, ZNF165, ZNF169,
ZNF17, ZNF174, ZNF175, ZNF18, ZNF180, ZNF181, ZNF182, ZNF184, ZNF189, ZNF19, ZNF195, ZNF197, ZNF2, ZNF20, ZNF200, ZNF202, ZNF205, ZNF208, ZNF211, ZNF212, ZNF213, ZNF214, ZNF215, ZNF217, ZNF219,
ZNF22, ZNF221, ZNF222, ZNF223, ZNF224, ZNF225, ZNF226, ZNF227, ZNF229, ZNF23, ZNF230, ZNF232, ZNF233, ZNF234, ZNF235, ZNF236, ZNF239, ZNF24, ZNF248, ZNF25, ZNF250, ZNF251, ZNF253, ZNF254, ZNF256,
ZNF257, ZNF26, ZNF260, ZNF263, ZNF264, ZNF266, ZNF267, ZNF268, ZNF273, ZNF274, ZNF275, ZNF276, ZNF277, ZNF28, ZNF280A, ZNF280B, ZNF280C, ZNF280D, ZNF281, ZNF282, ZNF283, ZNF284, ZNF285, ZNF286A, ZNF286B,
ZNF287, ZNF292, ZNF296, ZNF3, ZNF30, ZNF300, ZNF302, ZNF304, ZNF311, ZNF316, ZNF317, ZNF318, ZNF319, ZNF32, ZNF320, ZNF322, ZNF324, ZNF324B, ZNF326, ZNF329, ZNF331, ZNF333, ZNF334, ZNF335, ZNF337,
ZNF33A, ZNF33B, ZNF34, ZNF341, ZNF343, ZNF345, ZNF347, ZNF35, ZNF350, ZNF354A, ZNF354B, ZNF354C, ZNF358, ZNF362, ZNF366, ZNF367, ZNF37A, ZNF382, ZNF383, ZNF384, ZNF385A, ZNF391, ZNF394, ZNF395, ZNF396,
ZNF397, ZNF398, ZNF404, ZNF407, ZNF408, ZNF41, ZNF410, ZNF414, ZNF415, ZNF416, ZNF417, ZNF418, ZNF419, ZNF420, ZNF423, ZNF425, ZNF426, ZNF429, ZNF43, ZNF430, ZNF431, ZNF432, ZNF433, ZNF436, ZNF438,
ZNF439, ZNF44, ZNF440, ZNF441, ZNF442, ZNF443, ZNF444, ZNF445, ZNF446, ZNF449, ZNF45, ZNF451, ZNF454, ZNF460, ZNF461, ZNF462, ZNF467, ZNF468, ZNF469, ZNF470, ZNF471, ZNF473, ZNF479, ZNF48, ZNF480,
ZNF483, ZNF484, ZNF485, ZNF486, ZNF488, ZNF490, ZNF491, ZNF492, ZNF493, ZNF496, ZNF497, ZNF500, ZNF501, ZNF502, ZNF503, ZNF506, ZNF507, ZNF510, ZNF511, ZNF512, ZNF512B, ZNF513, ZNF514, ZNF516, ZNF517,
ZNF518A, ZNF518B, ZNF519, ZNF521, ZNF524, ZNF526, ZNF527, ZNF528, ZNF529, ZNF530, ZNF532, ZNF534, ZNF536, ZNF540, ZNF541, ZNF543, ZNF544, ZNF546, ZNF547, ZNF548, ZNF549, ZNF550, ZNF551, ZNF552, ZNF554,
ZNF555, ZNF556, ZNF557, ZNF558, ZNF559, ZNF560, ZNF561, ZNF562, ZNF563, ZNF564, ZNF565, ZNF566, ZNF567, ZNF568, ZNF569, ZNF57, ZNF570, ZNF571, ZNF572, ZNF573, ZNF574, ZNF575, ZNF576, ZNF577, ZNF578,
ZNF579, ZNF580, ZNF581, ZNF582, ZNF583, ZNF584, ZNF585A, ZNF585B, ZNF586, ZNF587, ZNF592, ZNF593, ZNF594, ZNF596, ZNF597, ZNF599, ZNF600, ZNF605, ZNF606, ZNF607, ZNF610, ZNF611, ZNF613, ZNF614, ZNF615,
ZNF616, ZNF618, ZNF619, ZNF620, ZNF621, ZNF623, ZNF624, ZNF625, ZNF626, ZNF627, ZNF628, ZNF629, ZNF630, ZNF638, ZNF639, ZNF641, ZNF644, ZNF646, ZNF648, ZNF649, ZNF652, ZNF653, ZNF654, ZNF655, ZNF658,
ZNF660, ZNF662, ZNF664, ZNF665, ZNF667, ZNF668, ZNF669, ZNF670, ZNF671, ZNF672, ZNF674, ZNF675, ZNF676, ZNF677, ZNF679, ZNF680, ZNF681, ZNF682, ZNF683, ZNF684, ZNF687, ZNF688, ZNF689, ZNF69, ZNF692,
ZNF696, ZNF697, ZNF699, ZNF7, ZNF70, ZNF700, ZNF701, ZNF703, ZNF705A, ZNF705D, ZNF705G, ZNF707, ZNF708, ZNF709, ZNF71, ZNF710, ZNF711, ZNF713, ZNF714, ZNF716, ZNF718, ZNF721, ZNF726, ZNF727, ZNF729,
ZNF730, ZNF732, ZNF735, ZNF736, ZNF737, ZNF74, ZNF740, ZNF746, ZNF749, ZNF750, ZNF75A, ZNF75D, ZNF76, ZNF761, ZNF763, ZNF764, ZNF765, ZNF766, ZNF768, ZNF77, ZNF770, ZNF771, ZNF772, ZNF773, ZNF774,
ZNF775, ZNF776, ZNF777, ZNF778, ZNF780A, ZNF780B, ZNF781, ZNF782, ZNF784, ZNF785, ZNF786, ZNF787, ZNF789, ZNF79, ZNF790, ZNF791, ZNF792, ZNF793, ZNF799, ZNF8, ZNF80, ZNF800, ZNF805, ZNF808, ZNF81,
ZNF812P, ZNF813, ZNF816, ZNF821, ZNF823, ZNF827, ZNF829, ZNF83, ZNF830, ZNF835, ZNF836, ZNF837, ZNF84, ZNF841, ZNF844, ZNF845, ZNF846, ZNF85, ZNF850, ZNF860, ZNF862, ZNF865, ZNF875, ZNF878, ZNF879,
ZNF883, ZNF891, ZNF90, ZNF91, ZNF92, ZNF93, ZNF98, ZNF99, ZNRF1, ZNRF2, ZNRF3, ZPR1, ZRANB1, ZRANB2, ZRANB3, ZRSR2, ZSCAN1, ZSCAN10, ZSCAN16, ZSCAN18, ZSCAN2, ZSCAN20, ZSCAN21, ZSCAN22, ZSCAN23,
ZSCAN25, ZSCAN26, ZSCAN29, ZSCAN30, ZSCAN31, ZSCAN32, ZSCAN4, ZSCAN5A, ZSCAN5B, ZSCAN9, ZSWIM2, ZSWIM7, ZSWIM9, ZXDA, ZXDB, ZXDC, ZZZ3

Gene list: primary metabolic process
The chemical reactions and pathways involving those compounds which are formed as a part of the normal anabolic and catabolic processes. These processes take place in most, if not all, cells of the organism. (Gene Ontology, GO_0044238)
Link: http://amigo.geneontology.org/amigo/term/GO:0044238
